# ALPL-related autosomal recessive hypophosphatasia

Organism: Homo sapiens
Source: GenCC gene-disease validity submissions

Genes (1):
- ALPL (alkaline phosphatase, biomineralization associated): definitive (autosomal recessive, ClinGen) PMID:1409720 PMID:3174660

Identifier: MONDO:0100609
